Relations of Homo sapiens CA11 in curated interaction databases, through Pathway Commons

CA11 interacts with ANTXR1 (IntAct/BioGRID) [PMID 26186194, 28514442]; BIRC6 (BioGRID) [PMID 26186194, 33961781]; CRP (IntAct/BioGRID) [PMID 28514442]; HSPA5 (BioGRID) [PMID 33961781]; INSL5 (IntAct/BioGRID) [PMID 28514442]; LCOR (IntAct) [PMID 35914814]; PDGFRA (BioGRID) [PMID 33961781]; PM20D2 (BioGRID) [PMID 26186194]; RIGI (BioGRID) [PMID 32513696]; TAFAZZIN (IntAct/BioGRID) [PMID 26186194, 28514442].